# cellular response to cytokine stimulus (GO:0071345)

Organism: Homo sapiens
Source: miEAA, GO Annotations indirect mature

microRNAs (564):
hsa-miR-214-3p, hsa-miR-3929, hsa-miR-6071, hsa-miR-6768-3p, hsa-miR-4690-5p, hsa-miR-30a-5p, hsa-miR-6881-5p, hsa-miR-939-3p, hsa-miR-6505-5p, hsa-miR-1253, hsa-miR-548ad-5p, hsa-miR-5581-5p, hsa-miR-342-3p, hsa-miR-199a-5p, hsa-miR-8066, hsa-miR-1207-3p, hsa-miR-299-5p, hsa-miR-660-3p, hsa-miR-449a, hsa-miR-4756-5p, hsa-miR-4741, hsa-miR-6132, hsa-miR-494-5p, hsa-miR-106a-5p, hsa-miR-6742-3p,
hsa-miR-6783-3p, hsa-miR-4789-3p, hsa-miR-340-5p, hsa-miR-548f-3p, hsa-miR-128-1-5p, hsa-miR-6827-3p, hsa-miR-6787-5p, hsa-miR-423-3p, hsa-miR-6852-5p, hsa-miR-1245a, hsa-miR-1252-5p, hsa-miR-124-3p, hsa-miR-1297, hsa-miR-519d-5p, hsa-miR-877-5p, hsa-miR-4685-5p, hsa-miR-483-5p, hsa-miR-5694, hsa-miR-548ah-5p, hsa-miR-4536-5p, hsa-miR-766-5p, hsa-miR-193b-3p, hsa-miR-449c-5p, hsa-miR-125a-5p, hsa-miR-6779-3p,
hsa-miR-331-5p, hsa-miR-1-3p, hsa-miR-548au-5p, hsa-miR-4644, hsa-miR-4773, hsa-miR-5586-5p, hsa-miR-558, hsa-miR-9500, hsa-miR-583, hsa-miR-6799-5p, hsa-miR-219b-3p, hsa-miR-4795-5p, hsa-miR-519e-5p, hsa-miR-4738-5p, hsa-miR-1237-5p, hsa-miR-7110-5p, hsa-miR-597-5p, hsa-miR-6884-5p, hsa-miR-6848-3p, hsa-miR-4691-3p, hsa-miR-22-3p, hsa-miR-126-3p, hsa-miR-7108-3p, hsa-miR-491-5p, hsa-miR-1910-3p,
hsa-miR-1247-3p, hsa-miR-548ac, hsa-miR-548y, hsa-miR-6731-3p, hsa-miR-1233-3p, hsa-miR-4311, hsa-miR-615-3p, hsa-miR-6799-3p, hsa-miR-3934-5p, hsa-miR-8080, hsa-miR-6499-3p, hsa-miR-6769b-5p, hsa-miR-4725-5p, hsa-miR-125a-3p, hsa-miR-548h-5p, hsa-miR-6837-5p, hsa-miR-122-5p, hsa-miR-1321, hsa-miR-1180-3p, hsa-miR-6780a-5p, hsa-miR-6127, hsa-miR-30b-3p, hsa-miR-6816-3p, hsa-miR-3689d, hsa-miR-4446-3p,
hsa-miR-7846-3p, hsa-miR-148a-5p, hsa-miR-4723-5p, hsa-miR-592, hsa-miR-4524a-5p, hsa-miR-3978, hsa-miR-4537, hsa-miR-4779, hsa-miR-335-3p, hsa-miR-4731-5p, hsa-miR-6754-5p, hsa-miR-3616-3p, hsa-miR-4441, hsa-miR-5586-3p, hsa-miR-6807-5p, hsa-miR-6802-3p, hsa-miR-548d-5p, hsa-miR-548w, hsa-miR-6833-5p, hsa-miR-1273h-5p, hsa-miR-146b-5p, hsa-miR-211-5p, hsa-miR-6883-5p, hsa-miR-559, hsa-miR-7851-3p,
hsa-miR-4723-3p, hsa-miR-5011-5p, hsa-miR-3918, hsa-miR-200c-3p, hsa-miR-4483, hsa-miR-1825, hsa-miR-548bb-3p, hsa-miR-4524b-5p, hsa-miR-548ap-5p, hsa-miR-1245b-3p, hsa-miR-4491, hsa-miR-6828-5p, hsa-miR-7974, hsa-miR-4524a-3p, hsa-miR-377-3p, hsa-miR-6508-3p, hsa-miR-31-5p, hsa-miR-5583-3p, hsa-miR-1343-3p, hsa-miR-548a-3p, hsa-miR-6817-5p, hsa-miR-4443, hsa-miR-4781-3p, hsa-miR-548am-3p, hsa-miR-200b-3p,
hsa-miR-548j-3p, hsa-miR-3648, hsa-miR-3613-3p, hsa-miR-106b-5p, hsa-miR-6791-3p, hsa-miR-4456, hsa-miR-31-3p, hsa-miR-4487, hsa-miR-331-3p, hsa-miR-2355-5p, hsa-miR-548b-5p, hsa-miR-3157-5p, hsa-miR-513a-5p, hsa-miR-223-3p, hsa-miR-548aq-5p, hsa-miR-548ae-3p, hsa-miR-6843-3p, hsa-miR-204-5p, hsa-miR-1207-5p, hsa-miR-9-5p, hsa-miR-3615, hsa-miR-4796-3p, hsa-miR-764, hsa-miR-6815-3p, hsa-miR-3685,
hsa-miR-6828-3p, hsa-miR-149-3p, hsa-miR-345-5p, hsa-miR-34c-3p, hsa-miR-6787-3p, hsa-miR-6844, hsa-miR-515-5p, hsa-miR-663a, hsa-miR-6880-5p, hsa-miR-2054, hsa-miR-3150a-3p, hsa-miR-6782-3p, hsa-miR-155-5p, hsa-miR-4493, hsa-miR-148b-5p, hsa-miR-186-5p, hsa-miR-3163, hsa-miR-483-3p, hsa-miR-4426, hsa-miR-193b-5p, hsa-miR-320c, hsa-miR-4772-3p, hsa-miR-1252-3p, hsa-miR-3941, hsa-miR-548as-5p,
hsa-miR-185-5p, hsa-miR-6766-5p, hsa-miR-6748-5p, hsa-miR-548c-5p, hsa-miR-4775, hsa-miR-4647, hsa-miR-525-5p, hsa-miR-6887-3p, hsa-miR-4519, hsa-miR-6808-5p, hsa-miR-1293, hsa-miR-6507-5p, hsa-miR-6870-5p, hsa-miR-4745-3p, hsa-miR-135a-5p, hsa-miR-4290, hsa-miR-671-5p, hsa-miR-3910, hsa-miR-6871-5p, hsa-miR-658, hsa-miR-548aj-3p, hsa-miR-4261, hsa-miR-3925-3p, hsa-miR-494-3p, hsa-miR-1538,
hsa-miR-2682-5p, hsa-miR-6832-3p, hsa-miR-3976, hsa-miR-5196-5p, hsa-miR-2278, hsa-miR-552-3p, hsa-miR-6840-3p, hsa-miR-34a-5p, hsa-miR-6851-5p, hsa-miR-548ah-3p, hsa-miR-6869-5p, hsa-miR-3658, hsa-miR-6890-3p, hsa-miR-1271-3p, hsa-miR-5698, hsa-miR-30c-2-3p, hsa-miR-4282, hsa-miR-218-5p, hsa-miR-23a-3p, hsa-miR-939-5p, hsa-miR-3689c, hsa-miR-603, hsa-miR-4274, hsa-miR-6079, hsa-miR-3689a-3p,
hsa-miR-548ar-3p, hsa-miR-548an, hsa-miR-4668-5p, hsa-miR-548s, hsa-miR-7160-3p, hsa-miR-650, hsa-miR-20a-5p, hsa-miR-6126, hsa-miR-3180-5p, hsa-miR-1295b-3p, hsa-miR-6878-5p, hsa-miR-6895-5p, hsa-miR-4476, hsa-miR-519d-3p, hsa-miR-548p, hsa-miR-6745, hsa-miR-504-3p, hsa-miR-6756-5p, hsa-miR-5692a, hsa-miR-197-3p, hsa-miR-1827, hsa-miR-3612, hsa-miR-4529-5p, hsa-miR-6778-5p, hsa-miR-1276,
hsa-miR-548bb-5p, hsa-miR-4496, hsa-miR-5695, hsa-let-7b-5p, hsa-miR-3663-5p, hsa-miR-8079, hsa-miR-651-3p, hsa-miR-4478, hsa-miR-5683, hsa-miR-548z, hsa-miR-6083, hsa-miR-103a-2-5p, hsa-miR-150-5p, hsa-miR-6765-5p, hsa-miR-519a-3p, hsa-miR-6762-5p, hsa-miR-6805-5p, hsa-miR-6826-5p, hsa-miR-6812-3p, hsa-miR-30c-1-3p, hsa-miR-4755-3p, hsa-miR-6779-5p, hsa-miR-6797-5p, hsa-miR-219a-2-3p, hsa-miR-6894-3p,
hsa-miR-1226-5p, hsa-miR-607, hsa-miR-484, hsa-miR-6512-5p, hsa-miR-4726-5p, hsa-miR-30d-5p, hsa-miR-1277-5p, hsa-miR-3678-3p, hsa-miR-4520-3p, hsa-miR-548ay-5p, hsa-miR-30c-5p, hsa-miR-520a-5p, hsa-miR-548av-3p, hsa-miR-548d-3p, hsa-miR-548i, hsa-miR-1303, hsa-miR-3616-5p, hsa-miR-6885-5p, hsa-miR-4510, hsa-miR-3191-3p, hsa-miR-519c-3p, hsa-miR-4721, hsa-miR-133b, hsa-miR-548h-3p, hsa-miR-3179,
hsa-miR-6509-5p, hsa-miR-4640-5p, hsa-miR-940, hsa-miR-3174, hsa-miR-548az-3p, hsa-miR-377-5p, hsa-miR-21-5p, hsa-miR-6133, hsa-miR-3667-3p, hsa-miR-744-5p, hsa-miR-6829-3p, hsa-miR-548n, hsa-miR-133a-3p, hsa-miR-26a-5p, hsa-miR-6736-3p, hsa-miR-6838-3p, hsa-miR-93-3p, hsa-miR-9-3p, hsa-miR-1257, hsa-miR-577, hsa-miR-2467-3p, hsa-miR-6511a-5p, hsa-miR-455-3p, hsa-miR-335-5p, hsa-miR-6873-5p,
hsa-miR-485-5p, hsa-miR-6874-3p, hsa-miR-652-3p, hsa-miR-92b-5p, hsa-miR-410-3p, hsa-miR-6847-5p, hsa-miR-5000-5p, hsa-miR-4749-5p, hsa-miR-1304-5p, hsa-miR-889-3p, hsa-miR-6795-5p, hsa-miR-4657, hsa-miR-133a-5p, hsa-miR-6788-5p, hsa-miR-7847-3p, hsa-miR-6887-5p, hsa-miR-7109-5p, hsa-miR-548e-3p, hsa-miR-362-3p, hsa-miR-633, hsa-miR-921, hsa-miR-370-3p, hsa-miR-4635, hsa-miR-6134, hsa-miR-622,
hsa-miR-411-5p, hsa-miR-548x-3p, hsa-miR-8485, hsa-miR-5582-3p, hsa-miR-6848-5p, hsa-miR-16-5p, hsa-miR-4695-3p, hsa-miR-6507-3p, hsa-miR-3175, hsa-miR-7106-5p, hsa-miR-504-5p, hsa-miR-6763-5p, hsa-miR-4762-3p, hsa-miR-3141, hsa-miR-6733-3p, hsa-miR-4763-3p, hsa-miR-191-5p, hsa-miR-548j-5p, hsa-miR-6836-5p, hsa-miR-92a-2-5p, hsa-miR-6867-3p, hsa-miR-125b-5p, hsa-miR-6768-5p, hsa-miR-4505, hsa-miR-4713-5p,
hsa-miR-580-5p, hsa-miR-149-5p, hsa-miR-4298, hsa-miR-519b-3p, hsa-miR-526b-3p, hsa-miR-1251-3p, hsa-miR-3190-3p, hsa-miR-1281, hsa-miR-874-3p, hsa-miR-6893-3p, hsa-miR-4662b, hsa-miR-1908-5p, hsa-miR-328-5p, hsa-let-7a-5p, hsa-miR-7856-5p, hsa-miR-6893-5p, hsa-miR-3646, hsa-miR-4516, hsa-miR-6731-5p, hsa-miR-646, hsa-miR-27b-3p, hsa-miR-6873-3p, hsa-miR-363-5p, hsa-miR-190a-3p, hsa-miR-6769b-3p,
hsa-miR-200b-5p, hsa-miR-550b-3p, hsa-miR-199b-5p, hsa-miR-4465, hsa-miR-4270, hsa-miR-17-3p, hsa-miR-8083, hsa-miR-4739, hsa-miR-3936, hsa-miR-548ae-5p, hsa-miR-1227-5p, hsa-miR-5692c, hsa-miR-1343-5p, hsa-miR-17-5p, hsa-miR-4434, hsa-miR-3187-3p, hsa-miR-5703, hsa-miR-3202, hsa-miR-548a-5p, hsa-miR-6778-3p, hsa-miR-4763-5p, hsa-miR-4675, hsa-miR-4747-5p, hsa-miR-205-5p, hsa-miR-4517,
hsa-miR-27a-3p, hsa-miR-4693-3p, hsa-miR-6130, hsa-miR-6842-5p, hsa-miR-6846-5p, hsa-miR-6752-5p, hsa-miR-4297, hsa-miR-3192-5p, hsa-miR-613, hsa-miR-6086, hsa-miR-6817-3p, hsa-miR-1302, hsa-miR-605-3p, hsa-miR-4520-2-3p, hsa-miR-548ar-5p, hsa-miR-4769-3p, hsa-miR-6785-5p, hsa-miR-6769a-5p, hsa-miR-4722-5p, hsa-miR-34b-5p, hsa-miR-4797-3p, hsa-miR-1249-5p, hsa-miR-340-3p, hsa-miR-4306, hsa-miR-5787,
hsa-miR-548ab, hsa-miR-5681a, hsa-miR-548am-5p, hsa-miR-452-5p, hsa-miR-8085, hsa-miR-550a-3-5p, hsa-miR-4681, hsa-miR-6516-5p, hsa-miR-541-3p, hsa-miR-4716-5p, hsa-miR-371b-3p, hsa-miR-4667-3p, hsa-miR-6760-5p, hsa-miR-6864-5p, hsa-miR-6877-5p, hsa-miR-101-3p, hsa-miR-3662, hsa-miR-5692b, hsa-miR-26b-5p, hsa-miR-590-3p, hsa-miR-4753-5p, hsa-miR-490-3p, hsa-miR-302f, hsa-miR-1225-3p, hsa-miR-5197-3p,
hsa-miR-548aq-3p, hsa-miR-6895-3p, hsa-miR-224-5p, hsa-miR-4256, hsa-miR-500a-3p, hsa-miR-654-5p, hsa-miR-4687-3p, hsa-miR-1468-3p, hsa-miR-375-3p, hsa-miR-135b-5p, hsa-miR-4701-5p, hsa-miR-4485-5p, hsa-miR-93-5p, hsa-miR-1304-3p, hsa-miR-4706, hsa-miR-3689b-3p, hsa-miR-146a-3p, hsa-miR-361-3p, hsa-miR-20b-5p, hsa-miR-3185, hsa-miR-6124, hsa-miR-550a-5p, hsa-miR-6800-3p, hsa-miR-7111-5p, hsa-miR-6836-3p,
hsa-miR-6129, hsa-miR-139-5p, hsa-miR-629-3p, hsa-miR-7110-3p, hsa-miR-329-3p, hsa-miR-374a-5p, hsa-miR-374b-3p, hsa-miR-1233-5p, hsa-miR-92a-3p, hsa-miR-6845-5p, hsa-miR-6770-5p, hsa-miR-30b-5p, hsa-miR-4530, hsa-miR-3609, hsa-miR-6804-5p, hsa-miR-128-2-5p, hsa-miR-3173-5p, hsa-miR-4728-5p, hsa-miR-4258, hsa-miR-206, hsa-miR-548o-5p, hsa-miR-573, hsa-miR-24-3p, hsa-miR-221-3p, hsa-miR-3160-3p,
hsa-miR-3183, hsa-miR-6825-5p, hsa-miR-146a-5p, hsa-miR-4435, hsa-miR-4286, hsa-miR-548ak, hsa-miR-6832-5p, hsa-miR-6073, hsa-miR-588, hsa-miR-6876-5p, hsa-miR-30e-5p, hsa-miR-3940-3p, hsa-miR-155-3p, hsa-miR-3152-5p
